cutis laxa
Drosophila melanogaster, Alliance of Genome Resources disease annotations

A skin disease characterized by loose, hanging, wrinkled skin lacking in elasticity.

Identifier: DOID:3144
Synonyms: dermatolysis; dermatomegaly; loose skin
Parent terms: is a connective tissue disease; is a Genetic Skin Diseases
Child terms with annotated genes: autosomal dominant cutis laxa (1); occipital horn syndrome (1); wrinkly skin syndrome (4); multiple benign circumferential skin creases on limbs (4); Autosomal Recessive Cutis Laxa (10)
Evidence codes: IEA electronic annotation

Associated genes (1):
- ATP7 (ATP7): implicated via orthology, IEA based on ATP7A (Hsa)

Further genes annotated to more specific terms (14):
betaTub56D, CG18190, CG32371, Eb1, P5cr-2, P5CS, Vha100-1, Vha100-2, Vha100-4, Vha100-5, Vha26, Vha68-1, Vha68-2, Vha68-3
